AEN (Homo sapiens): relations recorded in curated interaction databases

AEN interacts with AAMP (IntAct/BioGRID) [PMID 25416956, 26186194, 28514442, 29892012, 32296183, 33961781]; ATF2 (BIND) [PMID 15546613]; CREB1 (BIND) [PMID 15688015]; CRIP2 (IntAct/BioGRID) [PMID 28514442]; E2F1 (BIND) [PMID 11799066, 11799067]; E2F4 (BIND) [PMID 11799066, 11799067, 15525513, 15782160]; EMD (IntAct/BioGRID) [PMID 25416956]; ENG (IntAct/BioGRID) [PMID 31540324]; EXOSC8 (IntAct/BioGRID) [PMID 25416956]; GNPTAB (IntAct/BioGRID) [PMID 25416956]; HAP1 (IntAct/BioGRID) [PMID 32296183]; HOMEZ (IntAct/BioGRID) [PMID 25416956, 32296183]; IKZF1 (IntAct/BioGRID) [PMID 25416956]; JUN (BIND) [PMID 15546613, 15688015]; JUND (BIND) [PMID 15688015]; KANK2 (IntAct/BioGRID) [PMID 32296183]; KHDRBS2 (IntAct/BioGRID) [PMID 25416956]; KRT40 (IntAct/BioGRID) [PMID 25416956]; KRTAP10-1 (BioGRID) [PMID 25416956]; KRTAP10-3 (BioGRID) [PMID 25416956]; KRTAP10-5 (IntAct/BioGRID) [PMID 25416956]; KRTAP10-7 (IntAct/BioGRID) [PMID 25416956]; KRTAP10-8 (IntAct/BioGRID) [PMID 25416956]; LZTS2 (IntAct/BioGRID) [PMID 25416956, 32296183]; MBNL1 (IntAct/BioGRID) [PMID 25416956].
AEN interacts with MID2 (IntAct/BioGRID) [PMID 25416956]; MTUS2 (IntAct/BioGRID) [PMID 25416956]; MYC (BioGRID) [PMID 36424410]; NKX3-1 (BioGRID) [PMID 18816836]; PDCD11 (BioGRID) [PMID 33961781]; PDE4DIP (IntAct/BioGRID) [PMID 25416956]; PHC2 (IntAct/BioGRID) [PMID 25416956]; PKN1 (IntAct/BioGRID) [PMID 28514442]; POLR2A (BIND) [PMID 15899964]; PPID (IntAct/BioGRID) [PMID 28514442]; RALYL (IntAct/BioGRID) [PMID 25416956]; RBL2 (BIND) [PMID 15525513]; RBMY1A1 (IntAct/BioGRID) [PMID 25416956]; RBMY1F (IntAct/BioGRID) [PMID 25416956]; RBMY1J (IntAct/BioGRID) [PMID 25416956]; RPGRIP1 (IntAct/BioGRID) [PMID 25416956]; SEMA4B (IntAct/BioGRID) [PMID 28514442]; SPOP (BioGRID) [PMID 29996942]; SSX2IP (IntAct/BioGRID) [PMID 25416956]; SYT6 (IntAct) [PMID 32296183]; TAF1 (BIND) [PMID 15899964, 15988478]; TLE5 (IntAct/BioGRID) [PMID 25416956]; TP53BP1 (IntAct/BioGRID) [PMID 29656893]; TRIM27 (IntAct/BioGRID) [PMID 25416956]; TRIM41 (IntAct/BioGRID) [PMID 25416956].
AEN interacts with ZBTB43 (IntAct/BioGRID) [PMID 25416956]; ZBTB8A (IntAct/BioGRID) [PMID 25416956]; ZFP64 (IntAct/BioGRID) [PMID 21516116, 25416956]; ZNF317 (IntAct/BioGRID) [PMID 25416956, 31515488]; ZNF408 (IntAct/BioGRID) [PMID 32296183]; ZNF473 (IntAct/BioGRID) [PMID 25416956, 31515488].